ZNF572 (zinc finger protein 572)
Homo sapiens, ChEA3 tissue library, muscle

Content: genes co-expressed with the factor in samples of this tissue

Co-expressed genes (300):
AC009237.11, CMTM1, AC011290.5, TMX3, ZMPSTE24, CFAP97, DSTNP1, C1GALT1C1L, DCAF17, NOXRED1, SLC71A1, MOB1A, ETAA1, SYT11, FANCB, TWF1, BBS10, RP4-733B9.1, LRRCC1, RBM45, XRN2, SNX6, PDGFC, PGDP1, SLC39A6,
RP11-49I11.2, TAF2, SLC71A2, SPTLC1, NBN, FAM3C, MYO1B, RRAS2, PSMD5, ERLIN1, ZFP69, BX842568.2, TMEM248, CUZD1, RAB8B, FAM171B, TRAM1, RP11-717K11.2, CTAGE7P, WASHC5, FRG1DP, APH1B, CALU, CYP2C18, ATL3,
DNAJC14, CMTR2, SEC22C, TXLNA, TMX1, SPART, MCUB, AC006987.6, ZNF229, LPAR1, HIF1A, ACTR3, DPY19L1, CAPZA1, PGAM1P4, VGLL3, IMPACT, CTSO, SNX14, ZDHHC20, FKTN, PRKD1, FMN1, DOCK10, SAR1A,
SOAT1, PTGFR, ARHGAP12, PIGK, DDR2, FKBP9, GNG12, GTF2E2, UGCG, BZW1, H2AZP1, DIMT1, OSBPL3, RBBP9, PIGM, TRAM1L1, CCDC89, RCC2P7, FAM216B, EXOC1, TRIM59, TPM4, JAM3, RECQL, ZFP69B,
TMEM123, RPSAP9, HMGN1P30, KLF7P1, RAP1GDS1, ATP11C, CTC-325H20.7, ANKRD13A, METTL4, RP11-544M22.3, PHF14, HMGB3P31, RP11-12A20.8, PIGCP1, PROS2P, EPS8, RP11-383G6.4, CTD-2542C24.9, SLC25A43, LDAH, PARP4, RP1-305B16.3, MMP26, SMC6, ADAM10,
RP11-676F20.2, GALNT5, RP11-744O11.2, IRAK4, OR4C9P, CUL1P1, CLMP, SEPTIN11, RPL23AP94, WDR11, RP11-257I8.1, RP11-452D2.1, LRRC8D, STX2, OR8K5, VPS4B, GCNT1, SMARCAD1, RP11-621H8.1, GOLGA6L11P, RAB22A, ANKIB1, REXO1L8P, RP2, CYP2C61P,
TAF9P1, TAF9P2, UBE2V2P3, RP3-508D13.1, ACSL4, ARB2A, RP11-815J4.5, AZI2, GALNT4, SLFN5, RP11-1252D15.1, CH507-236L23.5, VANGL1, C1orf146, CMPK1, SLC39A9, CDKL4, RP11-925D8.1, KRTAP23-1, TBC1D19, PI4K2B, SACM1L, LIMA1, ZBTB41, RP11-290I21.2,
AC108463.2, DYNC2H1, IFIT5, DAB2, EIF2AK4, B2M, TCP11L1, EMB, OR1B1, B3GNT9, VN1R3, AC093616.4, BTN2A3P, RP11-71H17.1, ITGB1, TRUB1, ASS1P12, SP100, STAT2, RP11-167P22.5, RP11-520B13.8, MYOF, AP3B1, RP11-90P5.1, FAM111A,
SFXN3, RPE, IFNA5, DSE, LRGUK, SEPTIN10, RP11-689E3.2, GLIPR1L1, MTCO3P16, GNG5P5, CEP164, STIM2, NARS1P2, RP11-797J4.1, C4orf46, IQGAP1, CSNK1G3, AC010904.1, GNAQP1, GTF2H1, CNN3, MLECP1, VPS41, RP11-463D19.2, GNS,
ERI1, SPINT4, TM9SF3, QRSL1P2, PRKAA1, SCRN1, SEPTIN2, RP11-341D18.6, SMIM15, STAMBPL1, TBK1, SMCO2, SCN8A, MAP4K4, VCF1, MANEA, SNX7, GOLM2, EDA2R, CTB-23I7.1, LLNLF-18A12.1, PDS5A, AC008069.2, NOBOX, AC005042.2,
C6orf62, MGAT2, GTF2H3, ZNF33CP, SRPK2, HSD3B7, ZNF155, TOPORS, ARPC5, SLC9D1, CDK2AP1, PKD2, UBLCP1, FAM86MP, RP11-454L9.2, OR10J2P, CCDC15, NDUFB10P2, SPATA2P1, RBPJ, ARF6, PDCD6IP, BICC1, RGS17, ASB7,
RP11-172C16.5, NQO1, ARFIP1, WDFY1, TMED2, NIBAN2, GNB4, AC007562.1, ZFP28, SCARB2, DOCK1, WASHC4, CHD3, SLC30A1, AL590763.5, STX19, TMEM218, RAB23, FAS, EXOC5, NCAPGP2, HNRNPCP1, CALHM4, BCAT1, KIR3DL1
